Organism: Homo sapiens
Source: DSigDB
Evidence: approved drug, ChEMBL activity

Targets (1):
- HSP90AA1 (heat shock protein 90 alpha family class A member 1): AC50 1415.0 nM

Compound: terconazole
